# trigeminal motor nucleus

Organism: Danio rerio
Source: Alliance of Genome Resources curated wild-type expression
Aspect: zebrafish anatomy

Genes expressed here (17):
- ca2 (carbonic anhydrase 2): (Segmentation:20-25 somites, RNA in situ) PMID:17651720
- cadm3 (cell adhesion molecule 3): (Pharyngula:Prim-5, immunohistochemistry) PMID:21456004; (Hatching:Long-pec, immunohistochemistry) PMID:21456004
- cdh6 (cadherin 6): (Adult, RNA in situ) PMID:25612302
- chata (choline O-acetyltransferase a): (Hatching:Long-pec, RNA in situ) PMID:32948826
- egr2a (early growth response 2a): (Pharyngula:Prim-5, RNA in situ) PMID:19553285
- gata3 (GATA binding protein 3): (Pharyngula:Prim-5, RNA in situ) PMID:19553285
- gfra1a (gdnf family receptor alpha 1a): (Hatching:Long-pec, RNA in situ) PMID:14660438
- isl1a (ISL LIM homeobox 1a): (Segmentation:20-25 somites, RNA in situ) PMID:11493564; (Hatching:Long-pec, RNA in situ) PMID:18167555; 2 more
- kiss1ra (KISS1 receptor a): (Adult, immunohistochemistry) PMID:31471710
- mdga2a (MAM domain containing glycosylphosphatidylinositol anchor 2a): (Hatching:Long-pec, immunohistochemistry) PMID:25572423; (Hatching:Long-pec, RNA in situ) PMID:25572423
- nhsl1b (NHS-like 1b): (Pharyngula:Prim-5, RNA in situ) PMID:21693519
- olfm2a (olfactomedin 2a): (Segmentation:26+ somites, RNA in situ) PMID:18037275; (Pharyngula:Prim-5, RNA in situ) PMID:18037275; 1 more
- pcdh17 (protocadherin 17): (Adult, RNA in situ) PMID:25612302
- pcdh19 (protocadherin 19): (Adult, RNA in situ) PMID:25612302
- ret (ret proto-oncogene receptor tyrosine kinase): (Hatching:Long-pec, RNA in situ) PMID:14660438
- tbx20 (T-box transcription factor 20): (Pharyngula:Prim-5, RNA in situ) PMID:18358469; (Pharyngula:Prim-5, RNA in situ) PMID:19553285; 1 more
- trpc6b (transient receptor potential cation channel, subfamily C, member 6b): (Larval:Protruding-mouth, RNA in situ) PMID:24038627; (Hatching:Long-pec, RNA in situ) PMID:24038627; 1 more

Further genes annotated to more specific terms (6):
crhb, ucn1, mir34a, phox2bb, crhbp, kcnk10a

Identifier: ZFA:0001365
Synonyms: motor nucleus V; nV
Parent terms: is a hindbrain nucleus; part of medulla oblongata
Child terms with annotated genes: dorsal motor nucleus trigeminal nerve (6); ventral motor nucleus trigeminal nerve (1)
